# STAT3HIGH ABC DLBCL SUBGROUP

Organism: Homo sapiens
Source: SignatureDB (Staudt laboratory)

Genes (94):
- ACTG2
- ARPC2
- AURKA
- BANK1
- BCL2A1
- BCL3
- BIRC2
- BIRC3
- C5AR1
- CAMK2D
- CD40
- CD44
- CD53
- CDC123
- CHEK1
- CSK
- CSNK2A1
- CTH
- CTSL
- DENND3
- DHRS9
- DOK1
- DUSP5
- EIF2S2
- EIF4E
- EIF5
- ENO1
- FAS
- FERMT2
- FLI1
- FTSJ1
- FUT8
- GLRX
- GNAI3
- GNB1
- GNB2
- GPR183
- HCK
- HIF1A
- JPT1
- ID2
- IL21R
- IL2RA
- IMPDH1
- ITGB1
- JAK1
- JUN
- JUNB
- LDHA
- LMO2
- LSM6
- MAP2K1
- MCL1
- MIR155HG
- MMP14
- MNDA
- MTHFD2
- MYB
- NAMPT
- NDUFA8
- NFATC4
- NFKBIA
- OTUB1
- PDIA3
- PDIA4
- PGAM1
- PLEK
- PLOD1
- PNP
- POU2AF1
- PPP2R1A
- PPP6C
- PRDX4
- PRR11
- PTPN1
- RASGRP1
- REEP5
- SCARB1
- SCYL1
- SGK1
- SLC25A5
- SLC7A5
- SOCS1
- SOCS3
- SOX4
- STAT3
- STK38L
- TCF12
- TOR1A
- TUBG1
- UBE2V1
- VASP
- VBP1
- ZMIZ1
